Ovarioleukodystrophy
Homo sapiens, Orphanet rare diseases and associated genes

Identifier: ORPHA:99853
Parent terms: is a CACH syndrome

Associated genes (6):
- AARS2 (alanyl-tRNA synthetase 2, mitochondrial): disease-causing germline mutation(s) (loss of function), PMID:24808023
- EIF2B1 (eukaryotic translation initiation factor 2B subunit alpha): disease-causing germline mutation(s), PMID:20301435 PMID:15136673
- EIF2B2 (eukaryotic translation initiation factor 2B subunit beta): disease-causing germline mutation(s), PMID:20301435 PMID:15136673
- EIF2B3 (eukaryotic translation initiation factor 2B subunit gamma): disease-causing germline mutation(s), PMID:20301435 PMID:15136673
- EIF2B4 (eukaryotic translation initiation factor 2B subunit delta): disease-causing germline mutation(s), PMID:20301435 PMID:15136673
- EIF2B5 (eukaryotic translation initiation factor 2B subunit epsilon): disease-causing germline mutation(s), PMID:20301435 PMID:15136673
